# azurophil granule lumen

Organism: Macaca mulatta
Source: Gene Ontology annotations
Aspect: cellular component
Evidence codes: IEA electronic annotation

The volume enclosed by the membrane of an azurophil granule, a primary lysosomal granule found in neutrophil granulocytes that contains a wide range of hydrolytic enzymes and is released into the extracellular fluid.

Genes annotated directly: located in, IEA (5):
- FUCA1 (alpha-L-fucosidase 1)
- A0A5F7Z9Q7
- GZMM (granzyme M)
- ELANE (elastase, neutrophil expressed)
- FUCA2 (alpha-L-fucosidase 2)

Identifier: GO:0035578
Synonyms: primary granule lumen
Parent terms: is a vacuolar lumen; is a secretory granule lumen; part of azurophil granule
